fatty acid homeostasis (GO:0055089)
Rattus norvegicus, miEAA, GO Annotations indirect mature

microRNAs (10):
- rno-miR-9a-5p
- rno-miR-19b-3p
- rno-miR-34a-5p
- rno-miR-200a-3p
- rno-miR-290
- rno-miR-93-5p
- rno-miR-140-5p
- rno-miR-150-5p
- rno-miR-342-3p
- rno-miR-138-5p
